Organism: Homo sapiens
Source: MSigDB 2026.2.Hs, Reactome pathways

Members (78):
- AAAS (aladin WD repeat nucleoporin)
- CALM1 (calmodulin 1)
- IMPA1 (inositol monophosphatase 1)
- IMPA2 (inositol monophosphatase 2)
- INPP1 (inositol polyphosphate-1-phosphatase)
- INPP4A (inositol polyphosphate-4-phosphatase type I A)
- INPP4B (inositol polyphosphate-4-phosphatase type II B)
- INPP5A (inositol polyphosphate-5-phosphatase A)
- INPP5B (inositol polyphosphate-5-phosphatase B)
- INPP5D (inositol polyphosphate-5-phosphatase D)
- INPP5J (inositol polyphosphate-5-phosphatase J)
- INPPL1 (inositol polyphosphate phosphatase like 1)
- IP6K1 (inositol hexakisphosphate kinase 1)
- IP6K2 (inositol hexakisphosphate kinase 2)
- IP6K3 (inositol hexakisphosphate kinase 3)
- IPMK (inositol polyphosphate multikinase)
- IPPK (inositol-pentakisphosphate 2-kinase)
- ISYNA1 (inositol-3-phosphate synthase 1)
- ITPK1 (inositol-tetrakisphosphate 1-kinase)
- ITPKA (inositol-trisphosphate 3-kinase A)
- ITPKB (inositol-trisphosphate 3-kinase B)
- ITPKC (inositol-trisphosphate 3-kinase C)
- MINPP1 (multiple inositol-polyphosphate phosphatase 1)
- MIOX (myo-inositol oxygenase)
- MTMR7 (myotubularin related protein 7)
- MTMR9 (myotubularin related protein 9)
- NDC1 (NDC1 transmembrane nucleoporin)
- NUDT10 (nudix hydrolase 10)
- NUDT11 (nudix hydrolase 11)
- NUDT3 (nudix hydrolase 3)
- NUDT4 (nudix hydrolase 4)
- NUP107 (nucleoporin 107)
- NUP133 (nucleoporin 133)
- NUP153 (nucleoporin 153)
- NUP155 (nucleoporin 155)
- NUP160 (nucleoporin 160)
- NUP188 (nucleoporin 188)
- NUP205 (nucleoporin 205)
- NUP210 (nucleoporin 210)
- NUP214 (nucleoporin 214)
- NUP35 (nucleoporin 35)
- NUP37 (nucleoporin 37)
- NUP42 (nucleoporin 42)
- NUP43 (nucleoporin 43)
- NUP50 (nucleoporin 50)
- NUP54 (nucleoporin 54)
- NUP58 (nucleoporin 58)
- NUP62 (nucleoporin 62)
- NUP85 (nucleoporin 85)
- NUP88 (nucleoporin 88)
- NUP93 (nucleoporin 93)
- NUP98 (nucleoporin 98 and 96 precursor)
- OCRL (OCRL inositol polyphosphate-5-phosphatase)
- PLCB1 (phospholipase C beta 1)
- PLCB2 (phospholipase C beta 2)
- PLCB3 (phospholipase C beta 3)
- PLCB4 (phospholipase C beta 4)
- PLCD1 (phospholipase C delta 1)
- PLCD3 (phospholipase C delta 3)
- PLCD4 (phospholipase C delta 4)
- PLCE1 (phospholipase C epsilon 1)
- PLCG1 (phospholipase C gamma 1)
- PLCG2 (phospholipase C gamma 2)
- PLCH1 (phospholipase C eta 1)
- PLCH2 (phospholipase C eta 2)
- PLCZ1 (phospholipase C zeta 1)
- PLD4 (phospholipase D family member 4)
- POM121 (POM121 transmembrane nucleoporin)
- POM121C (POM121 transmembrane nucleoporin C)
- PPIP5K1 (diphosphoinositol pentakisphosphate kinase 1)
- PPIP5K2 (diphosphoinositol pentakisphosphate kinase 2)
- PTEN (phosphatase and tensin homolog)
- RAE1 (ribonucleic acid export 1)
- RANBP2 (RAN binding protein 2)
- SEC13 (SEC13 homolog, nuclear pore and COPII component)
- SEH1L (SEH1 like nucleoporin)
- SYNJ1 (synaptojanin 1)
- TPR (translocated promoter region, nuclear basket protein)

Set: REACTOME_INOSITOL_PHOSPHATE_METABOLISM
Inositol phosphate metabolism
Exact source: R-HSA-1483249
